# miR-7-5p

Organism: Homo sapiens
Source: TargetScan Human 7.2
Method: predicted from conserved seed matches in 3' UTRs; 8mer sites are usually the strongest, then 7mer-m8 and 7mer-A1

Predicted targets whose best site is 7mer-a1 (149):
- PLCB1 (phospholipase C beta 1)
- SH3GLB1 (SH3 domain containing GRB2 like, endophilin B1)
- UBE2D3 (ubiquitin conjugating enzyme E2 D3)
- SMIM12 (small integral membrane protein 12)
- ZBTB3 (zinc finger and BTB domain containing 3)
- TCERG1 (transcription elongation regulator 1)
- AFMID (arylformamidase)
- SS18L2 (SS18 like 2)
- GATA6 (GATA binding protein 6)
- BZW1 (basic leucine zipper and W2 domains 1)
- ZFAND4 (zinc finger AN1-type containing 4)
- SCRN2 (secernin 2)
- PRR13 (proline rich 13)
- CDC73 (cell division cycle 73)
- MFRP (membrane frizzled-related protein)
- EIF4EBP2 (eukaryotic translation initiation factor 4E binding protein 2)
- INSIG2 (insulin induced gene 2)
- ATG7 (autophagy related 7)
- MED12L (mediator complex subunit 12L)
- RNF150 (ring finger protein 150)
- ORAI1 (ORAI calcium release-activated calcium modulator 1)
- ITGA9 (integrin subunit alpha 9)
- ZMIZ1 (zinc finger MIZ-type containing 1)
- CCDC80 (coiled-coil domain containing 80)
- VPS13B (vacuolar protein sorting 13 homolog B)
- BRWD1 (bromodomain and WD repeat domain containing 1)
- PARD6B (par-6 family cell polarity regulator beta)
- TASOR (transcription activation suppressor)
- ADGRA2 (adhesion G protein-coupled receptor A2)
- CDH20 (cadherin 20)
- SLC25A16 (solute carrier family 25 member 16)
- BASP1 (brain abundant membrane attached signal protein 1)
- PPP1R2 (protein phosphatase 1 regulatory inhibitor subunit 2)
- CNOT7 (CCR4-NOT transcription complex subunit 7)
- FAM120A (family with sequence similarity 120 member A)
- CAND1 (cullin associated and neddylation dissociated 1)
- LSM12 (LSM12 homolog)
- OTUD7A (OTU deubiquitinase 7A)
- VSTM4 (V-set and transmembrane domain containing 4)
- LRRC40 (leucine rich repeat containing 40)
- XIAP (X-linked inhibitor of apoptosis)
- MAP1B (microtubule associated protein 1B)
- TMEM65 (transmembrane protein 65)
- MED13L (mediator complex subunit 13L)
- NDST1 (N-deacetylase and N-sulfotransferase 1)
- TNRC6A (trinucleotide repeat containing adaptor 6A)
- KLHL28 (kelch like family member 28)
- KLHL18 (kelch like family member 18)
- ARRB1 (arrestin beta 1)
- CLCN6 (Cl-/H+ antiporter 6)
- PHOX2B (paired like homeobox 2B)
- KCNJ6 (potassium inwardly rectifying channel subfamily J member 6)
- TAFA1 (TAFA chemokine like family member 1)
- GRIN2A (glutamate ionotropic receptor NMDA type subunit 2A)
- HBP1 (HMG-box transcription factor 1)
- HECW2 (HECT, C2 and WW domain containing E3 ubiquitin protein ligase 2)
- HECTD3 (HECT domain E3 ubiquitin protein ligase 3)
- TNK2 (tyrosine kinase non receptor 2)
- SLC25A37 (solute carrier family 25 member 37)
- RBFOX1 (RNA binding fox-1 homolog 1)
- GPBP1 (GC-rich promoter binding protein 1)
- TRIP11 (thyroid hormone receptor interactor 11)
- HAP1 (huntingtin associated protein 1)
- SLC4A5 (solute carrier family 4 member 5)
- TMEM26 (transmembrane protein 26)
- GSE1 (Gse1 coiled-coil protein)
- WWP1 (WW domain containing E3 ubiquitin protein ligase 1)
- GGA2 (golgi associated, gamma adaptin ear containing, ARF binding protein 2)
- ZNF593 (zinc finger protein 593)
- EIF2B2 (eukaryotic translation initiation factor 2B subunit beta)
- SRSF1 (serine and arginine rich splicing factor 1)
- MAPK10 (mitogen-activated protein kinase 10)
- CERT1 (ceramide transporter 1)
- NFIB (nuclear factor I B)
- FXR1 (FMR1 autosomal homolog 1)
- ATRN (attractin)
- PYURF (PIGY upstream open reading frame)
- SOCS2 (suppressor of cytokine signaling 2)
- SQSTM1 (sequestosome 1)
- POTEE (POTE ankyrin domain family member E)
- POGK (pogo transposable element derived with KRAB domain)
- ZBTB20 (zinc finger and BTB domain containing 20)
- ODF2L (outer dense fiber of sperm tails 2 like)
- RYBP (RING1 and YY1 binding protein)
- TBC1D30 (TBC1 domain family member 30)
- POU5F1B (POU class 5 homeobox 1B)
- COQ10A (coenzyme Q10A)
- KPNA1 (karyopherin subunit alpha 1)
- POLH (DNA polymerase eta)
- TMEM178B (transmembrane protein 178B)
- MEMO1 (mediator of cell motility 1)
- SURF4 (surfeit 4)
- GRIK1-AS2 (GRIK1 antisense RNA 2)
- ARID2 (AT-rich interaction domain 2)
- GATAD2B (GATA zinc finger domain containing 2B)
- SACK1B (scaffolding CK1 anchoring protein B)
- SMG6 (SMG6 nonsense mediated mRNA decay factor)
- RAB5B (RAB5B, member RAS oncogene family)
- KLHL14 (kelch like family member 14)
- MBD2 (methyl-CpG binding domain protein 2)
- PRXL2A (peroxiredoxin like 2A)
- NFAT5 (nuclear factor of activated T cells 5)
- ASB14 (ankyrin repeat and SOCS box containing 14)
- PITPNA (phosphatidylinositol transfer protein alpha)
- XKRX (XK related X-linked)
- PSENEN (presenilin enhancer, gamma-secretase subunit)
- ZBTB7C (zinc finger and BTB domain containing 7C)
- SPOPL (speckle type BTB/POZ protein like)
- PLA2G15 (phospholipase A2 group XV)
- COL1A2 (collagen type I alpha 2 chain)
- ADGRL2 (adhesion G protein-coupled receptor L2)
- TDRP (testis development related protein)
- VCL (vinculin)
- BMPR2 (bone morphogenetic protein receptor type 2)
- CCDC186 (coiled-coil domain containing 186)
- PICALM (phosphatidylinositol binding clathrin assembly protein)
- A1CF (APOBEC1 complementation factor)
- TNRC6B (trinucleotide repeat containing adaptor 6B)
- SGK1 (serum/glucocorticoid regulated kinase 1)
- KPNA6 (karyopherin subunit alpha 6)
- NKD1 (NKD inhibitor of Wnt signaling pathway 1)
- KDM7A (lysine demethylase 7A)
- ULK2 (unc-51 like autophagy activating kinase 2)
- UBE2K (ubiquitin conjugating enzyme E2 K)
- S100A2 (S100 calcium binding protein A2)
- GOSR1 (golgi SNAP receptor complex member 1)
- CPEB2 (cytoplasmic polyadenylation element binding protein 2)
- ZFHX3 (zinc finger homeobox 3)
- KMT2A (lysine methyltransferase 2A)
- ZNF24 (zinc finger protein 24)
- NOL7 (nucleolar protein 7)
- AMD1 (adenosylmethionine decarboxylase 1)
- PABPN1 (poly(A) binding protein nuclear 1)
- TMEM154 (transmembrane protein 154)
- PPARGC1B (PPARG coactivator 1 beta)
- PAPPA (pappalysin 1)
- RBBP4 (RB binding protein 4, chromatin remodeling factor)
- FSAF1 (40S small subunit processome assembly factor 1)
- UBE2G1 (ubiquitin conjugating enzyme E2 G1)
- DGKD (diacylglycerol kinase delta)
- YOD1 (YOD1 deubiquitinase)
- BEND3 (BEN domain containing 3)
- VDAC3 (voltage dependent anion channel 3)
- PIK3CB (phosphatidylinositol-4,5-bisphosphate 3-kinase catalytic subunit beta)
- MPZL3 (myelin protein zero like 3)
- STIM2 (stromal interaction molecule 2)
- PTPMT1 (protein tyrosine phosphatase mitochondrial 1)
- TLCD2 (TLC domain containing 2)
- KMT2D (lysine methyltransferase 2D)

Predicted targets whose best site is 7mer-m8 (235):
ANKRD12, SMG1, FMC1-LUC7L2, NFATC2, NCOR1, BTN2A1, SMARCD1, SLC38A2, KDM6B, KCNB1, SCRT1, ADD2, RNF24, WNT2B, FXN, SOX6, CCNP, ITCH, SRRM3, TMEM120B, ARIH1, GOLGB1, PDE4B, HMG20A, VMA21,
LRP10, GRIN2B, TIMM50, HS3ST5, SLC35A5, MKNK1, PHAF1, RAB5IF, ARF4, WAPL, ERBB4, CLASP2, LRRC36, PATL1, PGM3, CTDSPL2, SLC4A4, PIAS1, HYCC2, LRRC8B, TCF4, ZNF148, CRY2, SMNDC1, SSX2IP,
FGFR4, PAX6, KCNJ2, VPS26A, STX5, GABRA1, CLIP3, RBMS3, RALGAPA2, CCNT2, DIRAS1, KLF4, CTDSP2, COL2A1, GABBR1, AGPS, GALNT3, STK11, CCL16, TGIF2-RAB5IF, ZNF609, CNN3, RIMKLA, TMED9, VPS4A,
EXTL3, CSMD3, TAL1, PPIF, BICRA, LRRC59, ENSG00000241489, SOCS7, BCL2L1, BCR, BRCA1, MAP3K9, LRTM2, ABI2, PDE4D, CADM3, USP9X, ZNF652, STIMATE, RIPPLY3, IMP4, RNF19B, SEC23IP, KCNA6, SPAG9,
ADRA2B, SRGAP2, PHACTR4, BTN2A2, NFATC2IP, UHMK1, USF3, KDM3B, LRRC1, SPHAR, RNF168, NUDT8, PURB, NFIA, ATP2B2, AL035425.2, MIS12, CCSER2, TSPOAP1, WIPF2, EED, MAPK4, RNF20, ANKRD28, IPO11,
MAU2, U2SURP, AKT3, ZNF212, PFN2, RBFOX3, C1orf226, PBX3, WDTC1, SERTAD3, RP11-144F15.1, RETREG2, ZFP91, SLC5A3, DLGAP2, CHSY3, PDE4A, SUSD6, NIPAL3, DPYSL2, NOTCH3, TRIM33, MIER2, LEMD3, C6orf62,
MIOS, OST4, TENT5C, PPL, SATB1, ACRV1, WDR82, REXO1, GLG1, NUCKS1, STRN3, HCN1, RASL11B, GABRP, SEMA6D, SHISA6, PCDH1, CCDC43, ARL6IP1, LUC7L2, DPP8, XPO7, PHF21A, IGSF8, SEMA4C,
CAMK2D, CA7, PLXNA1, KCTD7, CAPZA1, DNAJC5, MRGBP, POU6F1, POTEM, PAK2, DNMT3A, SLC25A15, ZBTB22, FRMD4B, PIM1, SLC22A23, SYNJ2BP, RELB, GPR61, HIP1, IPO7, PPFIA3, SCN2B, POTEG, PLEC,
FBXL14, ALG9, RRAS2, AVPI1, SZT2, PPP4R1, CNOT8, GLRA4, EEF1AKMT3, KMT5A, GSPT1, IKBKE, STOX2, RAB11FIP5, SERP1, ECSIT, TAF1, PLAG1, ATXN7, TGFBR2, CALN1, PDXDC1, ELOVL7, PKIA, TWNK,
TAB2, MAP4, PARVA, OSBPL5, AGO1, RAB4A, TLNRD1, NECAB1, NDUFA3, DACH1

Predicted targets whose best site is 8mer (182):
RNF141, SHANK3, MOB1B, GGT7, IRS1, AMBRA1, ZSCAN29, CFAP263, KSR1, RAD54L2, IGF1R, RGS7BP, CDKL1, HERPUD2, POLE4, UBLCP1, BACE1, LIF, CADM1, GMEB1, ATG4A, RSBN1L, ZNF704, SPTY2D1, MAFG,
SNCA, SHOC1, HNRNPUL2, ZC3H4, UBQLN4, WASF3, CHD3, GRP, ZNF805, RB1, WDR47, KIF13A, PLP2, SMYD5, SLC6A9, ACTC1, IDE, KBTBD2, KDM2A, OXR1, IARS1, TRMT13, VDAC1, FAM53C, FBXW2,
TSNARE1, OSBPL11, LNX2, SRI, PKP2, G3BP2, EIF4E, PCGF5, PRKCB, TCF12, C1orf21, RPS6KB1, SP1, CACNG7, IRS2, VTI1A, FAM168A, NUDCD3, CALU, CHAMP1, NR2C1, TRIM67, CNPPD1, RCC2, HDLBP,
CRLS1, ABCC1, RSBN1, MEGF9, CUL5, FLRT2, TFRC, CDR1as, PRMT2, GINS3, PIK3CD, GAL3ST3, EGR3, DDIT4, CYTH3, PAN2, GREM1, LIMD1, CTDSPL, SLC16A7, LENG1, CCT4, MAPKAP1, GLI3, RAF1,
CGGBP1, RYK, FNDC4, NR1H2, SKP1, FBXO28, SLC38A4, C5orf22, ARHGAP19-SLIT1, ONECUT2, WDFY2, NFIC, NDFIP2, SHANK2, NXT2, SLC44A2, FAM168B, SPATA2, FBXL7, HHIP, ZBTB38, GJC1, BMS1, SYT13, CACNB4,
NOVA2, FOXN3, FAM131B, ZNF395, ITPKC, SORT1, ZMAT3, ANKFY1, PSME3, SH2D5, CKAP4, EPHA3, SEPTIN8, ITGB8, JADE1, SLIT1, PIK3R3, LTN1, NT5DC1, PPIL6, NR4A3, MARF1, ELFN2, RSPRY1, HPCAL4,
PTAR1, KLF12, PSEN1, PIGH, EXOSC2, PARP1, CTSB, IFT56, NREP, ADCY9, RAB11FIP4, ARID4A, ADAM11, NLGN2, KIF16B, ZNF75A, COXFA4, EHD1, ASXL1, LPP, BLOC1S4, TADA2B, IGLON5, ESRRG, UBXN2B,
RBMS1, ATXN1, RNF144A, EGFR, OGT, RNF207, STRN
